GO term: Notch signaling involved in heart development
Species: Xenopus tropicalis
Database: Gene Ontology annotations
Description: The series of molecular signals initiated by binding of an extracellular ligand to a Notch receptor on the surface of the target cell and contributing to the progression of the heart over time.
Identifier: GO:0061314
Synonyms: Notch signalling involved in heart development
Parent terms: is a Notch signaling pathway; is a cell surface receptor signaling pathway involved in heart development
Aspect: biological process
Evidence codes: IMP mutant phenotype

Genes annotated directly (2):
- notch1 (notch 1 receptor): acts upstream of or within, IMP PMID:24226769
- galnt11 (polypeptide N-acetylgalactosaminyltransferase 11): acts upstream of or within, IMP PMID:24226769
